Organism: Mus musculus
Source: MSigDB 2026.2.Mm, GO biological process

Members (162):
Abl1, Akap9, Ankrd53, Apc, Apc2, Arhgef1, Arhgef2, Arhgef7, Arl2, Atxn7, Aurkb, Bbof1, Bmerb1, Camsap1, Camsap2, Camsap3, Capzb, Cav1, Cav3, Ccdc57, Ccdc66, Ccdc88c, Ccn2, Ccsap, Cdh5,
Cdk1, Cdk5rap2, Cdkl5, Cdkn1b, Cep192, Cfap100, Cib1, Ckap2, Ckap2l, Ckap5, Clasp1, Clasp2, Clip1, Clip3, Cnp, Cpap, Cryab, Csnk1d, Cstpp1, Dctn1, Diaph3, Drg1, Dst, Dyrk1a, Eml2,
Eml4, Fbxo5, Fes, Fgf13, Fkbp4, Gas2l1, Gas2l2, Gba2, Gda, Git1, Golga2, Gorasp2, Gulp1, Haus2, Hdac6, Hdgfl3, Hspa1a, Hspa1b, Htr1a, Htt, Inpp5j, Katnb1, Kif18a, Kif18b, Kif19a,
Kif21a, Kif24, Kif2b, Kif2c, Lrrc49, Map1a, Map1b, Map1s, Map2, Map4, Map6d1, Map7d3, Mapk8, Mapre1, Mapre2, Mapre3, Mapt, Mark4, Mecp2, Met, Mid1, Mid1ip1, Mzt1, Nav3, Nckap5,
Nckap5l, Nde1, Ndel1, Nedd1, Nin, Nme7, Numa1, Pak1, Pcnt, Pde4dip, Ppp2cb, Prune1, Psrc1, Rac1, Rhoa, Rp1, Rps3, Sgk1, Ska1, Ska2, Ska3, Slain1, Slain2, Slc39a12, Slc39a13,
Smn1, Snca, Spast, Specc1l, Spef1, Ssna1, Stmn1, Stmn2, Stmn3, Stmn4, Stmnd1, Taok1, Tbcd, Togaram1, Tpgs1, Tpgs2, Tppp, Tppp2, Tppp3, Tpx2, Trim54, Trpv4, Ttbk2, Ttll1, Tuba1a,
Tubb1, Tubb4a, Tubg1, Tubg2, Tubgcp2, Tubgcp3, Tubgcp4, Tubgcp5, Tubgcp6, Wdr47, Wdr72, Zfp207

Gene list: GOBP_MICROTUBULE_POLYMERIZATION_OR_DEPOLYMERIZATION
microtubule polymerization or depolymerization
Exact source: GO:0031109
